# FAM196A

Organism: Homo sapiens
Source: Enrichr library BioPlex 2017
Set type: proteins that physically interact with the named protein or belong to its complex
Resource: http://bioplex.hms.harvard.edu/

Genes (30):
- AP5B1 (adaptor related protein complex 5 subunit beta 1)
- CAMKK2 (calcium/calmodulin dependent protein kinase kinase 2)
- CHD1L (chromodomain helicase DNA binding protein 1 like)
- CHUK (component of inhibitor of nuclear factor kappa B kinase complex)
- EFL1 (elongation factor like GTPase 1)
- EML3 (EMAP like 3)
- FAAP100 (FA core complex associated protein 100)
- IKBKG (inhibitor of nuclear factor kappa B kinase regulatory subunit gamma)
- IQSEC1 (IQ motif and Sec7 domain ArfGEF 1)
- LRBA (LPS responsive beige-like anchor protein)
- MTR (5-methyltetrahydrofolate-homocysteine methyltransferase)
- NOP56 (NOP56 ribonucleoprotein)
- OPA1 (OPA1 mitochondrial dynamin like GTPase)
- PRUNE1 (prune exopolyphosphatase 1)
- RAD50 (RAD50 double strand break repair protein)
- RNF20 (ring finger protein 20)
- RNF40 (ring finger protein 40)
- RUNDC1 (RUN domain containing 1)
- SECISBP2L (SECIS binding protein 2 like)
- SGF29 (SAGA complex associated factor 29)
- STAT2 (signal transducer and activator of transcription 2)
- STIL (STIL centriolar assembly protein)
- STX5 (syntaxin 5)
- TUBA1A (tubulin alpha 1a)
- TUBA4A (tubulin alpha 4a)
- TUBB3 (tubulin beta 3 class III)
- USP4 (ubiquitin specific peptidase 4)
- WDCP (WD repeat and coiled coil containing)
- XRCC3 (X-ray repair cross complementing 3)
- ZNG1A (Zn regulated GTPase metalloprotein activator 1A)
